Organism: Sus scrofa
Source: Gene Ontology annotations
Aspect: biological process
Evidence codes: IEA electronic annotation

Genes annotated directly (2):
- FERMT1 (FERM domain containing kindlin 1): involved in, IEA
- KDF1 (keratinocyte differentiation factor 1): involved in, IEA

GO term: negative regulation of stem cell proliferation
Any process that stops, prevents or reduces the frequency, rate or extent of stem cell proliferation.
Identifier: GO:2000647
Parent terms: is a negative regulation of cell population proliferation; is a regulation of stem cell proliferation
Regulates: negatively regulates stem cell proliferation
